Gene set: protein import into mitochondrial matrix
Species: Homo sapiens
Database: Harmonizome dataset GO Biological Process Annotations 2023
Description: The import of proteins across the outer and inner mitochondrial membranes into the matrix. Unfolded proteins enter the mitochondrial matrix with a chaperone protein; the information required to target the precursor protein from the cytosol to the mitochondrial matrix is contained within its N-terminal matrix-targeting sequence. Translocation of precursors to the matrix occurs at the rare sites where the outer and inner membranes are close together. (Gene Ontology, GO_0030150)
Link: http://amigo.geneontology.org/amigo/term/GO_0030150
Set type: biological process
Association: gene-biological process associations from curated gene annotations
Measurement: association by literature curation

Genes (19):
DNAJC15, DNAJC19, DNLZ, GRPEL1, GRPEL2, PAM16, ROMO1, TIMM17A, TIMM17B, TIMM21, TIMM23, TIMM23B, TIMM44, TIMM50, TOMM20, TOMM20L, TOMM40, TOMM40L, TOMM70
